Organism: Homo sapiens
Source: GeneSigDB
Tissue: Lung
Study organism: Human
Platform: Agilent Arrays (more than 1)
Source paper: PMID 20338664, Table21

Genes (38):
LAMA4, COL11A1, MMP11, SNTB1, LAMB2, COL5A2, DST, COL5A1, FBN1, LAMC1, TNXB, SGCD, MGP, SSPN, COL3A1, SGCE, THBS4, LAMB1, ECM2, COL13A1, COL16A1, COL4A2, ADAMTS5, EFEMP1, ADAMTS9,
ADAMTS13, DMD, COL6A3, FBN2, COL8A1, FBLN5, MATN3, FBLN1, ECM1, EFEMP2, COL9A3, FBLN2, SGCB

Signature: Lung_Oh10_38genes
Table 2. Fold-change for individual genes from the gene set \Proteinaceous Extracellular Matrix\""
